4-hydroxyphenylpyruvate dioxygenase activity
Candida albicans SC5314, Gene Ontology annotations

Catalysis of the reaction: 4-hydroxyphenylpyruvate + O2 = homogentisate + CO2.

Identifier: GO:0003868
Parent terms: is a oxidoreductase activity, acting on single donors with incorporation of molecular oxygen, incorporation of two atoms of oxygen
Aspect: molecular function
Evidence codes: IBA biological aspect of ancestor; IEA electronic annotation

Genes annotated directly (1):
- CAALFM_C206350CA (uncharacterized protein): enables, IEA; IBA
